Organism: Homo sapiens
Source: DisGeNET, all sources
Class: Disease or Syndrome

Score 0.1 to 0.3 (6):
- ERCC2 (ERCC excision repair 2, TFIIH core complex helicase subunit)
- ERCC3 (ERCC excision repair 3, TFIIH core complex helicase subunit)
- GTF2E2 (general transcription factor IIE subunit 2)
- RNF113A (ring finger protein 113A)
- MPLKIP (M-phase specific PLK1 interacting protein)
- GTF2H5 (general transcription factor IIH subunit 5)

Disease: Paraplegia/paraparesis
UMLS: C4023792
